GO term: Cul2-RING ubiquitin ligase complex
Species: Rattus norvegicus
Database: Gene Ontology annotations
Description: A ubiquitin ligase complex in which a cullin from the Cul2 subfamily and a RING domain protein form the catalytic core; substrate specificity is conferred by an elongin-BC adaptor and a SOCS/BC box protein.
Identifier: GO:0031462
Synonyms: CDL2 complex; CRL2 complex; cullin-RING ligase 2
Parent terms: is a cullin-RING ubiquitin ligase complex
Aspect: cellular component
Evidence codes: IBA biological aspect of ancestor; IEA electronic annotation; ISO sequence orthology; ISS sequence or structural similarity

Genes annotated directly (13):
- Pramel38l2 (PRAME like 38 like 2): is active in, ISO | part of, IBA
- Klhdc2 (kelch domain containing 2): is active in, ISS; ISO
- Klhdc10 (kelch domain containing 10): is active in, ISS; ISO
- Klhdc3 (kelch domain containing 3): is active in, ISS; ISO
- Pramex1 (PRAME like, X-linked 1): part of, IBA; ISO
- Pramef8l3 (PRAME family member 8 like 3): is active in, ISO | part of, IBA
- Appbp2 (amyloid beta precursor protein binding protein 2): part of, ISS; IBA; IEA; ISO
- Fem1b (fem-1 homolog B): part of, ISS; IEA; ISO
- LOC100909936 (putative PRAME family member 24-like): is active in, ISO | part of, IBA
- Zyg11b (zyg-11 family member B, cell cycle regulator): part of, IBA; IEA; ISO
- Fem1a (fem-1 homolog A): part of, ISS; ISO
- Pramef27 (PRAME family member 27): part of, IBA; ISO
- Elob (elongin B): part of, IBA; ISO

Genes annotated directly: part of, ISO (5):
Arih1 Asb4 Commd1 Eloc Rbx1

Genes annotated directly: part of, IEA; ISO (6):
Glmn, Cul2, Lrr1, Zer1, Fem1c, Vhl

Genes annotated directly: part of, IBA (26):
Elobl9 ENSRNOG00000066836 LOC120103107 LOC134480734 LOC134481896 LOC134481897 Pramef12 Pramef17 Pramef20 Pramef20l1 Pramef25 Pramef8 Pramef8l2 Pramel Pramel34 Pramel36 Pramel36l1 Pramel38 Pramel53 Pramel53l1 Pramel6 Pramel7 Pramex2 Zswim5 Zswim8
Zyg11a

Shown not to apply (1):
- Arih1 : located in, ISO
